# Atic

Organism: Mus musculus
Source: miEAA, NPInter mature

microRNAs (29):
mmu-miR-1193-3p, mmu-miR-1197-3p, mmu-miR-135a-5p, mmu-miR-141-3p, mmu-miR-151-3p, mmu-miR-181a-5p, mmu-miR-181d-5p, mmu-miR-186-5p, mmu-miR-200a-3p, mmu-miR-200c-3p, mmu-miR-219a-5p, mmu-miR-31-5p, mmu-miR-335-5p, mmu-miR-340-5p, mmu-miR-34b-5p, mmu-miR-34c-5p, mmu-miR-370-3p, mmu-miR-379-5p, mmu-miR-411-3p, mmu-miR-429-3p, mmu-miR-433-3p, mmu-miR-449a-5p, mmu-miR-449b, mmu-miR-449c-5p, mmu-miR-486a-5p,
mmu-miR-544-5p, mmu-miR-6240, mmu-miR-665-3p, mmu-miR-7229-5p
